Humoral Immune Response to Fungal and Bacterial Pathogens WP3660
Drosophila melanogaster, FlyEnrichr library WikiPathways 2018

Set type: genes taking part in a curated pathway

Genes (25):
- cact (cactus)
- GNBP3 (Gram-negative bacteria binding protein 3)
- IKKbeta (I-kappaB kinase beta)
- Dredd (Death related ced-3/Nedd2-like caspase)
- Diap2 (Death-associated inhibitor of apoptosis 2)
- spz (spatzle)
- dome (domeless)
- pll (pelle)
- Dif (Dorsal-related immunity factor)
- Stat92E (Signal-transducer and activator of transcription protein at 92E)
- Fadd (Fas-associated death domain)
- dl (dorsal)
- PGRP-LC (Peptidoglycan recognition protein LC)
- Myd88 (Myd88)
- imd (immune deficiency)
- Rel (Relish)
- psh (persephone)
- SPE (Spatzle-Processing Enzyme)
- PGRP-SD (Peptidoglycan recognition protein SD)
- tub (tube)
- Drs (Drosomycin)
- Tak1 (TGF-beta activated kinase 1)
- hop (hopscotch)
- PGRP-SA (Peptidoglycan recognition protein SA)
- Tab2 (TAK1-associated binding protein 2)
